Organism: Sus scrofa
Source: Gene Ontology annotations
Aspect: biological process
Evidence codes: IBA biological aspect of ancestor; IC inferred by curator; IEA electronic annotation

Genes annotated directly (6):
- A0A8W4FNI8: involved in, IBA
- SDHAF2 (succinate dehydrogenase complex assembly factor 2): involved in, IBA; IEA
- SDHC (succinate dehydrogenase complex subunit C): involved in, IBA
- SDHA (succinate dehydrogenase complex flavoprotein subunit A): involved in, IBA
- SDHB (succinate dehydrogenase complex iron sulfur subunit B): involved in, IC PMID:17480203
- SDHD (succinate dehydrogenase complex subunit D): involved in, IC PMID:15989954; IBA

GO term: mitochondrial electron transport, succinate to ubiquinone
The transfer of electrons from succinate to ubiquinone that occurs during oxidative phosphorylation, mediated by the multisubunit enzyme known as complex II.
Identifier: GO:0006121
Synonyms: mitochondrial electron transport, succinate to coenzyme Q; oxidative phosphorylation, succinate to ubiquinone
Parent terms: is a aerobic electron transport chain; part of mitochondrial ATP synthesis coupled electron transport
